Organism: Mus musculus
Source: Alliance of Genome Resources curated wild-type expression
Aspect: anatomical structure

Genes expressed here (4):
- Cdh2 (cadherin 2): (TS23, RNA in situ) PMID:21267068
- Bmp5 (bone morphogenetic protein 5): (TS23, RNA in situ) PMID:21267068
- Irs2 (insulin receptor substrate 2): (TS23, RNA in situ) PMID:21267068
- Pde8b (phosphodiesterase 8B): (TS23, RNA in situ) PMID:21267068

Structure: hindlimb digit 4 skin
Identifier: EMAPA:18123
Parent terms: part of hindlimb digit 4; part of hindlimb digit skin
Child terms with annotated genes: hindlimb digit 4 dermis (1)
